Cell type: Plasma cell, Olfactory neuroepithelium
Species: Homo sapiens
Database: CellMarker 2.0
Cell Ontology: CL:0000786
Papers: Single cell analysis of olfactory neurogenesis and differentiation in adult humans. Nature neuroscience 2020 (PMID 32066986)
Tissue: Olfactory neuroepithelium
Condition: normal

Marker genes (4):
- SDC1 (syndecan 1): experiment (PMID 32066986)
- IGHG1 (immunoglobulin heavy constant gamma 1 (G1m marker)): experiment (PMID 32066986)
- CD79A (CD79a molecule): experiment (PMID 32066986)
- MZB1 (marginal zone B and B1 cell specific protein): experiment (PMID 32066986)
